Relations of Homo sapiens SBF2 in curated interaction databases, through Pathway Commons

SBF2 interacts with AK2 (IntAct/BioGRID) [PMID 27880917]; BAG5 (IntAct/BioGRID) [PMID 27880917]; BAG6 (IntAct/BioGRID) [PMID 26496610]; DCTPP1 (IntAct/BioGRID) [PMID 27880917]; DHFR (BioGRID) [PMID 33961781]; DISC1 (IntAct) [PMID 31413325]; EEF1AKMT3 (BioGRID) [PMID 33961781]; FBXO7 (BioGRID) [PMID 35182481]; FBXW11 (BioGRID) [PMID 25515538]; FBXW7 (BioGRID) [PMID 33658012]; FHL3 (IntAct/BioGRID) [PMID 32296183]; FOS (IntAct) [PMID 20195357]; FTO (IntAct/BioGRID) [PMID 27880917]; G6PD (IntAct/BioGRID) [PMID 27880917]; HNRNPD (IntAct/BioGRID) [PMID 26496610]; HNRNPL (BioGRID) [PMID 28611215]; HNRNPU (IntAct/BioGRID) [PMID 30021884]; INF2 (BioGRID) [PMID 33961781]; LSM7 (BioGRID) [PMID 33961781]; MACROH2A2 (IntAct/BioGRID) [PMID 27880917]; MTMR1 (IntAct/BioGRID) [PMID 25659891, 27880917, 35271311]; MTMR2 (IntAct/BioGRID) [PMID 25659891, 27880917, 35271311]; NTRK1 (BioGRID) [PMID 25921289]; PIH1D1 (BioGRID) [PMID 25659891]; PMPCB (IntAct/BioGRID) [PMID 27880917].
SBF2 interacts with PMS1 (BioGRID) [PMID 17148452]; PPM1G (BioGRID) [PMID 25659891]; RAB35 (BioGRID) [PMID 34079125]; RBPMS (IntAct/BioGRID) [PMID 25416956]; SBF1 (IntAct/BioGRID) [PMID 25659891, 27880917]; SLC31A1 (BioGRID) [PMID 33961781]; SNRPD2 (BioGRID) [PMID 25659891]; SORT1 (IntAct/BioGRID) [PMID 26496610]; SQOR (BioGRID) [PMID 25659891]; SYNCRIP (IntAct/BioGRID) [PMID 26496610]; TOP3B (BioGRID) [PMID 35748872]; TXNDC12 (IntAct/BioGRID) [PMID 27880917]; UBA1 (IntAct/BioGRID) [PMID 27880917]; UBC (BioGRID) [PMID 23314748]; VIRMA (BioGRID) [PMID 29507755]; XPO1 (BioGRID) [PMID 26673895].